Compound: D-AP4
Species: Homo sapiens
Database: Probes & Drugs

Targets (7):
- GRM8 (glutamate metabotropic receptor 8): agonist; biochemical pActivity 5.5; cellular pActivity 6.54
- GRM4 (glutamate metabotropic receptor 4): cellular pActivity 6.89
- TSHR (thyroid stimulating hormone receptor): biochemical pActivity 5.2
- CYP2C19 (cytochrome P450 family 2 subfamily C member 19): biochemical pActivity 7.9
- CYP1A2 (cytochrome P450 family 1 subfamily A member 2): biochemical pActivity 4.7
- CYP3A4 (cytochrome P450 family 3 subfamily A member 4): biochemical pActivity 4.4
- GRM6 (glutamate metabotropic receptor 6): cellular pActivity 5.99
